Organism: Homo sapiens
Source: CellMarker 2.0
Tissue: Kidney
Condition: normal

Marker genes (8):
- CLDN5 (claudin 5): review (PMID 34843404)
- CRYAB (crystallin alpha B): review (PMID 34843404)
- EDN1 (endothelin 1): review (PMID 34843404)
- EFNB2 (ephrin B2): review (PMID 34843404)
- FBLN5 (fibulin 5): review (PMID 34843404)
- GAS6 (growth arrest specific 6): review (PMID 34843404)
- KLF4 (KLF transcription factor 4): review (PMID 34843404)
- PODXL (podocalyxin like): review (PMID 34843404)

Cell type: Vas afferen cell, Kidney
Papers: How Many Cell Types Are in the Kidney and What Do They Do. Annual review of physiology 2021 (PMID 34843404)
